# positive regulation of thyroid hormone generation

Organism: Bos taurus
Source: Gene Ontology annotations
Aspect: biological process
Evidence codes: IEA electronic annotation; ISS sequence or structural similarity

Any process that activates or increases the frequency, rate or extent of thyroid hormone generation.

Genes annotated directly (2):
- GATA3 (GATA binding protein 3): involved in, ISS
- SLCO1C1 (solute carrier organic anion transporter family member 1C1): involved in, IEA

Identifier: GO:2000611
Parent terms: is a positive regulation of hormone metabolic process; is a regulation of thyroid hormone generation
Regulates: positively regulates thyroid hormone generation
